# negative regulation of insulin secretion involved in cellular response to glucose stimulus

Organism: Bos taurus
Source: Gene Ontology annotations
Aspect: biological process
Evidence codes: IEA electronic annotation; ISA sequence alignment

Any process that decreases the frequency, rate or extent of the regulated release of insulin that contributes to the response of a cell to glucose.

Genes annotated directly (3):
- PIM3 (Pim-3 proto-oncogene, serine/threonine kinase): involved in, IEA
- FKBP1B (FKBP prolyl isomerase 1B): involved in, ISA PMID:12508222
- ADRA2A (adrenoceptor alpha 2A): involved in, IEA

Identifier: GO:0061179
Synonyms: negative regulation of insulin secretion involved in cellular response to glucose
Parent terms: is a negative regulation of insulin secretion; is a negative regulation of response to stimulus; is a regulation of insulin secretion involved in cellular response to glucose stimulus
Regulates: negatively regulates insulin secretion involved in cellular response to glucose stimulus
